nephronophthisis 11
Mus musculus, Alliance of Genome Resources disease annotations

A nephronophthisis that has material basis in homozygous or compound heterozygous mutation in the TMEM67 gene on chromosome 8q22.1.

Identifier: DOID:0111118
Synonyms: NPHP11
Parent terms: is a nephronophthisis
Evidence codes: IEA electronic annotation

Associated genes (1):
- Tmem67 (transmembrane protein 67): implicated via orthology, IEA based on TMEM67 (Hsa)
